Organism: Homo sapiens
Source: ChEA3 tissue library, all tissues
Content: genes co-expressed with the factor in samples of this tissue

Co-expressed genes (300):
TCF23, RP11-307A17.2, ZBTB8B, OLA1P3, C2orf81, OR7D2, CATSPERG, CRX, USHBP1, CTC-281F24.3, SPATA6L, YWHAQP5, MYCBPAP, TRIM73, C2orf92, CCDC122, FAM153B, AC156455.2, ZNF713, OPRD1, MCF2L2, FAM153CP, FAM228B, IZUMO2, AP4S1,
STPG1, CFAP97D1, PDE6A, PPP5D1P, AP006285.1, AP006285.2, C1orf167, PDZD7, ZNF382, WTIP, ZNF19, CFAP69, KIAA2012, HTN1, PKD1L2, RP11-15G8.1, ZNF793, CEACAM22P, PTGES3L, SAG, CATSPER2, HCAR1, FOXL2NB, FAM221A, CYB5R5,
AC016712.1, MORN3, STRC, ACOT11, SPATA31A7, TMEM191C, SFXN2, RSPH10B2, MEIOC, ZNF891, FER1L5, INO80C, KCNV1, RP11-124L9.2, RP11-153M7.3, GSG1, ASPA, LINC02898, C12orf76, LRMDA, CCDC30, LHFPL5, CCDC158, TEX35, RP5-1000K24.2,
GSTO2, GTF2IP7, ASB3, P2RX5-TAX1BP3, CSTL1, CFAP92, SGK3, CTD-2554C21.2, NXNL2, ZNF99, NPIPB4, WHAMMP3, ZNF674, RP11-515E23.1, RGPD5, PLA2G4C, ADAMTSL3, SACK1F, TMEM212, MPV17L, CABP4, CIBAR1P2, PCDHB1, ZDHHC15, HYKK,
LINC02210, ABCB9, ABHD1, IGFL4, CA5A, RILPL1, RAD51D, AP002962.1, PCDHGA8, CCDC169, KIR3DX1, ZC3H11D, TOGARAM2, HMGN2P46, ZNF26, GLIPR1L2, AKR1B15, REXO1L1P, TCAF2, PDCD6IPP2, ZNF665, TSLIG3C, POU5F2, AC073065.3, ZNF785,
CTD-2521M24.4, SPATA21, PGM5P2, RRN3P1, RP11-568K15.1, ASB18, EFCAB3, HTN3, SLC26A8, ZNF568, DISP2, XPNPEP3, RP11-455G16.1, KCTD19, KCNJ5, BTBD19, HNRNPA1P54, FAM186A, NSUN4, ZNF347, ZNF774, RP1L1, GYG2P1, ARHGAP28, RP11-77H9.1,
ADGRD2, TMEM266, DYNAP, WBP2NL, ZNF471, DCDC1, ACOXL, POTEC, RP11-347C12.3, ZNF814, FBXO48, NPFFR1, SMIM31, DNAJB7, ACKR2, AL365202.1, PAAF1, TMEM239, CARD14, PRDM7, RP1-76C18.1, HINFP, ABCA9, SLC27A5, CMB9-22P13.1,
ZNF527, AC008072.1, CFAP74, LDHAL6CP, MYO15A, HELB, CEP112, BCAS4, NR1I3, ATP1A4, POLN, IDO2, SLC1A6, KCNMB1, TMC7, KCNA7, DLEU1, AC110926.4, ZNF716, LRRC74B, HLA-L, TMEM105, PRSS27, EYS, PCDHA4,
TPH2, RP11-583F2.1, RP11-169L17.3, RP11-286N22.8, CCDC125, SPRYD4, RP11-74M13.4, GNRHR2, CEP43, RP11-536C10.3, TIAM2, RSPH10B, MYLK3, C4orf36, ZC3H8, GABPB2, SLC36A2, ZNF670-ZNF695, CYP3A43, RP11-526A4.1, CRPPA, F2RL3, AC005176.2, SCLY, ZKSCAN3,
NCMAP, PACRGL, SPATA17, TMEM213, ANKLE1, ALG11, FAM227A, RP11-10O17.1, CCDC200, DRC8, NUGGC, ADRA1A, GRM6, LCLAT1, SULT1C5P, KB-1980E6.2, RP11-809N15.3, LRRC36, RP11-586D19.1, IZUMO1, TMEM78, RP3-499B10.3, CRYBB2P1, CCL28, IGHVII-30-43,
PABPC1L2A, EPPIN, RPLP0P2, EFCAB12, TIGD1, TTC7B, FRK, FAM153A, C5AR2, AC008565.1, INTU, TRMT10B, NOS1, DMAC2L, KCNG4, CTD-2568A17.1, C12orf60, GLB1L3, INPP5B, TCEANC2, STOML1, BCL2L15, FBXO27, CATSPERB, EFCAB6,
OTUD6A, CLN5, CATIP, RP5-961K14.2, ZNF101, RHBG, LRRC37A3, RNFT2, ZNF442, RP11-386I23.1, PATE4, RP5-859M6.1, GALR1, PLEKHD1, AP003068.18, ZNF557, ZNF660, MORN1, SLC9A4, RP5-1063M23.3, HYPK, SHE, FAAP24, SLC25A16, SPMIP5

Transcription factor: ZNF385C (zinc finger protein 385C)
